Phenotype: chemical compound accumulation: increased (choline)
Species: Saccharomyces cerevisiae S288C
Database: Saccharomyces Genome Database phenotype annotations
Parent terms: is a chemical compound accumulation: increased

Genes whose perturbation gives this phenotype (1):
- CDC28 (cyclin-dependent serine/threonine-protein kinase CDC28): conditional, classical genetics PMID:8670805
